Transcription factor: ZNF3 (zinc finger protein 3)
Species: Homo sapiens
Database: ChEA3 tissue library, circulatory
Content: genes co-expressed with the factor in samples of this tissue

Co-expressed genes (300):
MTRNR2L2, PPIAP10, ACTBP6, CTC-505O3.1, RPL7AP71, GAGE12J, RP11-665C16.9, RP1-159A19.3, RPL24P4, MT-ND3, RP13-401N8.3, EXOSC3P2, GAGE1, RPL24, RP4-613B23.5, HMGB1P4, RPS25, RPL23AP42, POLR2J4, NDUFB4, RP11-137J7.3, EI24P2, SEM1, ARL2-SNX15, RPS29,
HNRNPA1P13, BUB3, RP11-809N8.5, MAGOH, CTD-2128F4.1, CYP51A1P2, RP11-136G2.1, UQCC5, NDUFA1, RP11-458I7.1, HNRNPA1L3, PPIAP1, AAMDC, RPL22P11, TOMM7, AC074033.1, RPL38, RP3-495O10.1, RP11-110I1.5, MRPL33, ATP5ME, RP3-337H4.6, RP11-536C10.26, TBCA, CHCHD2P3,
RPL37A, TMEM258, RP11-434D2.9, RP11-321C24.4, RP11-230C9.1, RPL37, ARL2BPP3, RP3-481A17.1, RPL35A, RP11-572C15.3, RAB4B, HSP90AB4P, PIN4, RPS10P20, KB-1247B1.1, NEK2P2, MTND4LP5, SRIP2, PFDN6, BASP1P1, HAUS6P3, SPTLC1P1, ALG1L10P, PRR34, MT-ND4L,
COX7C, AC079150.2, ATP5MF, KRT18P51, UQCRHP3, HSP90AA6P, CHRNA1, PABPN1, MTATP6P2, OR4A8, RPS4XP11, MT-ATP8, IGLV8OR8-1, RP11-331N16.1, PABPC1P13, RP11-61G24.1, DPPA2P2, AC090498.1, TPI1P3, AC069154.4, TCEAL9, MTND2P16, RP11-428G5.1, HSPA8P9, RPL21P28,
RP11-472E5.3, RP11-91K8.2, RP11-399E6.2, SNRPE, GUSBP6, BTNL8, AC096579.13, RPL36A, RP11-25D10.1, TUBA4B, RP11-486O13.3, CTD-3057O21.1, RPL27A, ELOCP22, HNRNPA1P19, SNRPD2, MT-ND6, TMEM256, SUGP1, HIGD1AP5, IGLVVI-22-1, RP11-1082I11.2, SPTLC1P3, COPS8P3, RP11-456A14.1,
RP4-734P14.4, NUDT19P5, RP11-81M19.1, RP11-846F4.14, CTD-3187F8.7, MAPKAPK5P1, AC016712.2, C5orf63, SLC25A52, MRPL50P1, MAGOHB, XXBAC-BPG181B23.6, TM4SF18, PET100, RP11-441M10.1, OST4, GAGE2E, MT1L, BLOC1S5-TXNDC5, RPLP2, AC136616.2, TOMM22P2, SNX33P1, SNRPG, RP11-37J13.1,
PGAM1P9, NDUFB1, HSPE1, OR13C8, SKP1P3, RP11-184J23.2, MRPS17, CTD-2192J16.15, SPRY4, FDPS, PKP4P1, CNIH4, RPS23P2, SULT1C4, RP5-837O21.2, DYNC1I2, RP11-747E23.1, MT-CO1, PNP, LY6G5B, MTND5P4, RPL17P41, SRGAP2, RNASEK, RP11-359M6.2,
H3P16, AP000304.12, CASP6, MRPL22, U2AF1, OR4C13, RP11-395B20.2, RP11-510N19.3, TAAR3P, VN1R8P, TMSB10, TNFSF4, LAMTOR2, RP1-72A23.1, RP11-225B17.1, OR7E5P, OCIAD2, TMSB15B, FAM166AP7, CUBNP2, RPL17P46, CSTF3, SP3P, SF3B6, CASP2,
TMSB15A, ACYP1, OR4A9P, CTA-369K23.1, RP11-264F23.1, COPS9, DBI, HSBP1, TMA7, DPH3P1, KRTAP4-11, OR52E3P, TOMM20P1, BRD7P1, RAC1P3, ENO1P1, CLUHP11, MRPL52, RP11-557C9.1, WDR73, GS1-164F24.1, YBX1P10, NUDT5, MRPL30, VN1R11P,
ERH, MANF, RPL22, LRRC37A13P, ENY2, RPL22L1, CFDP1, NEDD8, CTC-436K13.4, SNRPA, GAGE12F, GAGE12G, RP11-145O15.2, RPL27, EEF1DP5, RPL23AP26, LSM8, BCL6B, BOLA2B, AC008065.1, RP11-322E11.6, RPL26P19, RP11-395P16.1, AC128677.3, RP11-286B5.1,
TRBV6-4, RP1-172N19.4, MRPS21, ATP5F1E, RP11-864I4.1, RPL41, UBE2V1, NFU1, UBE2L3, CTA-351J1.1, RP11-927P21.5, AC087392.1, VCF2, MITD1, PCLAF, STK24P1, SPRING1, AC092646.1, IGLV3-15, IL6STP1, RPL7L1P5, CAPN11, TAF15, OR8G2P, RP1-92C4.1,
SSX8P, AC005255.3, HNRNPA1P6, RP11-216P16.4, RP11-56P9.10, SUMO2, MRPL13, COMMD1, MICD, RAB8A, AC103563.4, RRM2P4, RP11-480I12.2, HIGD1AP15, UBA52P6, ZNF519P4, OR1E3, BMS1P19, RP11-488L18.4, FCF1, SETP1, PSENEN, STAG3L2, OIT3, RP1-19N1.1
